Organism: Mus musculus
Source: miEAA, miRWalk Organs mature

microRNAs (2):
mmu-miR-206-3p mmu-miR-34a-5p

microRNA set: Synapses
